Lead Poisoning
Homo sapiens, DisGeNET, all sources

UMLS: C0023176
Class: Injury or Poisoning

Score 0.3 or more (7):
ALAD, VDR, HFE, MMP9, XRCC3, XPO5, MT4

Score 0.1 to 0.3 (2):
NQO1 QDPR
